# Recurrent depressive disorder

Organism: Homo sapiens
Source: DisGeNET, all sources
Class: Mental or Behavioral Dysfunction

Score 0.3 or more (2):
MT2A, PLA2G2A

Score below 0.1, mostly text-mined (27):
- CRP (C-reactive protein)
- DIO1 (iodothyronine deiodinase 1)
- ASMT (acetylserotonin O-methyltransferase)
- BDNF (brain derived neurotrophic factor)
- DIO2 (iodothyronine deiodinase 2)
- DIO3 (iodothyronine deiodinase 3)
- NR3C1 (nuclear receptor subfamily 3 group C member 1)
- IL2 (interleukin 2)
- IL6 (interleukin 6)
- KDR (kinase insert domain receptor)
- MMP7 (matrix metallopeptidase 7)
- MMP9 (matrix metallopeptidase 9)
- MPO (myeloperoxidase)
- MT-CO2 (mitochondrially encoded cytochrome c oxidase II)
- MTNR1B (melatonin receptor 1B)
- NOS1 (nitric oxide synthase 1)
- NOS2 (nitric oxide synthase 2)
- PTGS2 (prostaglandin-endoperoxide synthase 2)
- SLC6A4 (solute carrier family 6 member 4)
- TCF4 (transcription factor 4)
- TIMP2 (TIMP metallopeptidase inhibitor 2)
- VEGFA (vascular endothelial growth factor A)
- PLA2G10 (phospholipase A2 group X)
- WWC1 (WW and C2 domain containing 1)
- TPSG1 (tryptase gamma 1)
- TMPRSS6 (transmembrane serine protease 6)
- MTCO2P12 (MT-CO2 pseudogene 12)

UMLS: C0349218
